Phenotype: increased pancreatic beta cell proliferation
Species: Mus musculus
Database: Mouse Genome Informatics, Mammalian Phenotype annotations of single-gene genotypes
Description: increase in the ability of the cells that secrete insulin and are located towards the center of the islets of Langerhans in the pancreas to undergo expansion by cell division
Identifier: MP:0011819
Parent terms: is a increased cell proliferation; is a abnormal pancreatic beta cell proliferation

Genes whose perturbation gives this phenotype (10):
- Mapk14 (mitogen-activated protein kinase 14): Mapk14<tm1.1Dvb>/Mapk14<+> PMID:19619499
- Pgr (progesterone receptor): Pgr<tm1Bwo>/Pgr<tm1Bwo> PMID:12438645
- Ripply3 (ripply transcriptional repressor 3): Ripply3<tm1Sjt>/Ripply3<tm1Sjt> PMID:25053427
- Cadm1 (cell adhesion molecule 1): Cadm1<tm1.2Brd>/Cadm1<tm1.2Brd> PMID:24361012
- Gcgr (glucagon receptor): Gcgr<tm1Jcp>/Gcgr<tm1Jcp> PMID:21853126
- Mir184 (microRNA 184): Mir184<tm1Ics>/Mir184<tm1Ics> PMID:24361012
- Wdr13 (WD repeat domain 13): Wdr13<tm1Kuma>/Y PMID:22715406
- Slc8a1 (solute carrier family 8 (sodium/calcium exchanger), member 1): Slc8a1<tm1Herc>/Slc8a1<+> PMID:21659499
- Aldh1b1 (aldehyde dehydrogenase 1 family, member B1): Aldh1b1<tm1.1(KOMP)Vlcg>/Aldh1b1<tm1.1(KOMP)Vlcg> PMID:26518685
- Atf4 (activating transcription factor 4): Atf4<tm1Tow>/Atf4<tm1Tow> PMID:19726872
